GOBP_SPHINGOLIPID_METABOLIC_PROCESS
Homo sapiens, MSigDB 2026.2.Hs, GO biological process

sphingolipid metabolic process

Exact source: GO:0006665

Members (162):
SMPD3, SUMF2, LARGE1, ABCC1, ACER1, MIR127, CLN6, ELOVL6, PSAP, CERS2, SGMS2, ABCA8, ALDH3B2, ST6GALNAC5, ST6GALNAC6, ST8SIA4, ST6GALNAC4, HACD4, VAPA, DEGS1, ELOVL2, FUT9, SMPD4, CERS6, B3GALT2,
MFSD2B, MECR, SCARB2, LCT, TM9SF2, NEU1, SFTPB, B4GALNT1, TLCD3B, SPNS2, SPTLC2, NEU2, PNPLA1, FUT7, GBA2, PLPP3, PPM1L, PLEKHA8, MIR16-1, DEGS2, B3GALT4, ST6GALNAC3, TECR, SMPD2, PLPP1,
CEL, CERS1, GLB1, MIR195, ENPP2, PRKD1, GALC, UGT8, HEXB, SIRT3, ASAH2B, ASAH1, KDSR, FUT6, ST3GAL1, SPHK1, ABCA12, SUMF1, NEU3, GBA1, ELOVL5, GLA, CLN8, ORMDL3, HACD2,
SPTLC3, SPTLC1, SGPL1, PRKCD, FADS3, SPHK2, PLA2G15, GLTP, SGPP2, ST3GAL5, M6PR, CYP4F22, FUT5, ALDH3B1, PLA2G6, FUT3, SPTSSB, B3GNT5, B4GALT4, NSMAF, ST8SIA2, ST8SIA5, CSNK1G2, ACER2, SGPP1,
CERS5, A3GALT2, PRKD2, ST8SIA1, ELOVL3, PPT1, ELOVL7, PRKAA1, CERS4, FUT1, NAAA, ORMDL1, TEX2, CERK, SERINC1, B3GALT1, SMPD1, FUT2, ST3GAL2, ELOVL1, SPTSSA, ENPP7, SMPDL3B, ELOVL4, FA2H,
ST8SIA3, HEXA, AGK, B4GALT3, CERT1, HACD3, OSBP, GBA3, HACD1, CERS3, TECRL, ACER3, ABCA2, B4GALT6, PSAPL1, GM2A, B4GALT5, ABCG2, ALOXE3, FUT4, ST3GAL3, ARSA, NEU4, GAL3ST1, PAQR4,
SGMS1, PRKD3, A4GALT, ALOX12B, ST8SIA6, VPS54, UGCG, ORMDL2, PLPP2, B3GALNT1, ASAH2, SAMD8
